Gene list: response to folic acid
Species: Homo sapiens
Database: Harmonizome dataset GO Biological Process Annotations 2015
Description: Any process that results in a change in state or activity of a cell or an organism (in terms of movement, secretion, enzyme production, gene expression, etc.) as a result of a folic acid stimulus. (Gene Ontology, GO_0051593)
Link: http://amigo.geneontology.org/amigo/term/GO:0051593
Set type: biological process

Genes (10):
ASCL1 GPX1 BCHE LRP6 MTHFR MGMT NRF1 TYMS OGG1 GSN
